# embryonic organ development

Organism: Caenorhabditis elegans
Source: Gene Ontology annotations
Aspect: biological process
Evidence codes: IBA biological aspect of ancestor

Development, taking place during the embryonic phase, of a tissue or tissues that work together to perform a specific function or functions. Development pertains to the process whose specific outcome is the progression of a structure over time, from its formation to the mature structure. Organs are commonly observed as visibly distinct structures, but may also exist as loosely associated clusters of cells that work together to perform a specific function or functions.

Genes annotated directly (3):
- ceh-20 (Homeobox protein ceh-20): involved in, IBA
- ceh-40 (Homeobox protein ceh-40): involved in, IBA
- egl-44 (TEA domain-containing protein;Transcription enhancer factor-like protein egl-44): involved in, IBA

Further genes annotated to more specific terms (36):
- lin-53 (putative histone-binding protein lin-53)
- lin-36 (Protein lin-36)
- dsh-2 (DiSHevelled related)
- ubc-18 (Ubiquitin-conjugating enzyme E2 ubc-18)
- mig-5 (Segment polarity protein dishevelled homolog mig-5)
- sys-1 (Beta-catenin homolog sys-1)
- skn-1 (BZIP domain-containing protein;Protein skinhead-1)
- mom-4 (Mitogen-activated protein kinase kinase kinase mom-4)
- umps-1 (Orotidine 5'-phosphate decarboxylase)
- gex-3 (Membrane-associated protein gex-3)
- sup-37 (C2H2-type domain-containing protein)
- lin-37 (uncharacterized protein)
- lin-35 (Retinoblastoma-like protein homolog lin-35)
- lin-59 (putative histone-lysine N-methyltransferase lin-59)
- efl-1 (E2F/DP family winged-helix DNA-binding domain-containing protein)
- hda-1 (Histone deacetylase 1)
- let-653 (Protein let-653)
- sup-36 (SUPpressor)
- smg-2 (Regulator of nonsense transcripts 1)
- wve-1 (WH2 domain-containing protein;Wiskott-Aldrich syndrome protein family member)
- wsp-1 (CRIB domain-containing protein)
- smg-6 (PIN domain-containing protein;PINc domain-containing protein)
- mom-2 (Protein mom-2)
- rab-8 (Ras-related protein Rab-8A)
- smg-5 (PIN domain-containing protein)
- mom-5 (Protein mom-5)
- apr-1 (Adenomatous polyposis coli protein;Adenomatous polyposis coli protein-related protein 1)
- let-413 (PDZ domain-containing protein;Protein Scribble homolog let-413)
- mes-1 (Protein mes-1)
- toca-1 (Transducer of Cdc42-dependent actin assembly protein 1 homolog)
- toca-2 (Transducer of Cdc42-dependent actin assembly protein 2 homolog)
- src-1 (Tyrosine protein-kinase src-1)
- mig-14 (Protein wntless homolog)
- mom-1 (Protein-serine O-palmitoleoyltransferase porcupine)
- rsa-2 (Regulator of spindle assembly protein 2)
- let-418 (Protein let-418)

Identifier: GO:0048568
Synonyms: embryonic organogenesis
Parent terms: is a animal organ development; part of embryo development
Child terms with annotated genes: embryonic organ morphogenesis (31); embryonic digestive tract development (32)
